CTB-1I21.2
Homo sapiens, miEAA, NPInter mature

microRNAs (7):
- hsa-miR-519d-3p
- hsa-miR-20b-3p
- hsa-miR-382-5p
- hsa-miR-106b-3p
- hsa-miR-93-3p
- hsa-miR-526b-3p
- hsa-miR-106a-3p
